Factor: STAT1 (signal transducer and activator of transcription 1) (part 9 of 9)
Species: Homo sapiens
Database: GTRD 20.06
Method: at least one ChIP-seq meta-cluster of the factor in the promoter, -1000 to +100 bp from the transcription start site

Bound genes, continued:
PIEZO1, ENSG00000214266, SLCO4C1, NME1-NME2, PLXNB3, MIR4653, CSRNP1, RNU6-67P, LINC00852, TEX261, TLR3, ADAM18, ENSG00000236008, CYREN, MED12L, AC012157.2, ZNF274, SSPN, RBMS1, IFIH1, TOX4, CD44, FAM227B, PCDHGA11, NDOR1,
HSD52, SSTR2, WDR20, RPSA, RN7SL382P, CST3, MIR7843, FMOD, SPI1, PRR7, SUN2, CCNF, AC092132.1, ENSG00000279806, G3BP1, ZNF337, AC093010.2, SMDT1, LSP1, SLCO4A1-AS1, NLRP9, WDR62, BCAN-AS2, AC090377.1, RN7SL465P,
COL13A1, ERAP2, DPY19L2P1, VPS33B, CASC11, RPAP3, ENSG00000253133, RNU6-1105P, MAP3K20-AS1, EEA1, ENSG00000254273, MIR124-2, C11orf96, ENSG00000258304, AC079349.1, ENSG00000253224, LINC00629, LTBR, LINC02863, SRPK1, HLA-DRB1, ERMARD, TMEM161B, ENSG00000249245, ENSG00000229211,
MTND6P7, NWD1, ENSG00000269580, TAL1, RPL5P5, WASHC2C, ENSG00000226048, FUZ, CNOT11, ZNF670, MIR526A2, TRGV3, RASGEF1C, FMR1-AS1, ENSG00000213063, NFKB1, MIR4734, ENSA, IL2RA, CCNY, BACE1, AC008125.1, DNAAF2, CBR1, TDRD10,
TRMT5, LAGE3, ENSG00000279869, OR2L5, RPGRIP1, RDM1P5, AP000474.1, STK11IP, AL356017.1, SLC41A3, PSMD7, ZNF677, ENSG00000213904, HAX1, SCAF8, APLP2, ENSG00000270149, MELTF, BZW2, AL133387.1, BPTF, MTR, FUCA2, USP14, ERVH48-1,
HARS2, ZNF439, VDAC3, PIGG, JUNB, TMEM47, RN7SL429P, C2CD2, CSNK1G1, C4orf17, ADGRL1, SNAP47, RAB1B, ACRBP, COL19A1, LINC02400, IBA57-DT, ASMER1, MED18, SEPTIN5, GID4, ARL1, EMC1, LIPI, CFAP61,
RNA5SP379, RNU7-47P, FRG1CP, GAS7, CMTM8, LOC100421985, RNA5SP18, RNU6-409P, SLC38A2, ATG16L2, PLXNA2, PUS3, ENSG00000214110, LINC03041, PNMT, CCNJL, ENSG00000228144, RPL36A, CLASP2, ENSG00000267740, HOXA10, RNU6-547P, ENSG00000258728, ENSG00000280140, STX17,
AC004466.3, NGFR-AS1, CSPG5, UBE2W, AL355490.2, LINC02982, TSR1, PTGER3, LINC02075, SAP25, DNPEP, NRF1, TNFRSF14, MYLK3, AC109809.1, OXSR1, MIR3649, SYMPK, ENSG00000254456, IVD, LOC107985579, AL161668.4, UQCRFS1, ENSG00000279676, ENSG00000255535,
NOSTRIN, ENSG00000234193, DNAH14, ENSG00000259846, AC096736.3, RNVU1-2A, E2F7, ENSG00000273623, HLA-DPA1, AC005828.3, BCAS3, ENSG00000233491, AIF1, TFG, ME2, TREML2, CD320, RPL21P66, DDN, ENSG00000278180, CWC25, CBR3-AS1, CASC2, REX1BD, TNNI2,
GUSBP1, FTCD, ENSG00000234961, UBE3C, ENSG00000275559, ENSG00000234515, TMEM219, THNSL1, PPIC, TCL1B, DYNC2LI1, ZBTB42, C1orf216, NT5C, RPS29, BAZ1A, ENSG00000256028, ENSG00000224407, SPATA18, KRTCAP3, EI24, MIR548H4, MIR6505, LINC02367, ZNF333,
ASAP1, AOC2, RN7SL336P, DXO, ZNF202, DOHH, KCNF1, GCFC2, ENSG00000283485, ENSG00000224436, CHN1, IL6ST-DT, ENSG00000233830, MIR2392, HACD2, TNPO2, NPM1P48, NFKBIE, RNU6-916P, SNRPD1, OSBPL5, SNORD17, DUSP18, GPSM1, ENSG00000251079,
ENSG00000248884, VSIG8, NKG7, MIR4672, ATP5IF1, AL807740.1, IRF6, IL11RA, C5orf63, AL050344.1, LINC02166, AC078820.1, EGLN2, NFIB-AS1, EIF2B1, ZNF257, AQP10, SLC9A2, SHLD3, ZNF559, ENSG00000267604, RMP24, PFKP, HDHD5, GRIPAP1,
TRAJ7, PTK2, CHGA, ENSG00000242068, LINC02798, ENSG00000262587, STAG3L4, AL133243.1, ZNFX1, ZNF180, ENSG00000248408, ENSG00000231228, MAIP1, PRSS12, INVS, FRG1, RNU6-364P, RNU6-446P, LOC101929718, TMEM240, SELENOW, MRPL33, SYN2, AC027088.2, MIR4323,
PABIR3, MBD3, AL122125.1, ENSG00000231906, MOSPD1, DPY19L3, ENSG00000281332, ARHGAP23, ENSG00000196295, AL137856.1, RAPH1, AC092295.1, ENSG00000283233, LINC02734, AC090912.1, MRPL22, ENSG00000233806, ENSG00000227499, ANP32E, CARS2, PLXNB1, ABITRAM, AC010319.5, PRELID1, SLC8B1,
KCTD1, MTFR2, LINC02160, ENSG00000258051, AC118555.1, CPA4, GAN, HSPA12A, GABPB2, SDC3, BEND7, UNC13B, AC022039.1, DRC4, MIR210HG, ENSG00000214533, DSCC1, MRPS21, ENSG00000118976, COG4, ZNF57, CNBP, ITGB7, RAB31, INTS10,
WDR3, SAC3D1, GFOD3P, GALNT10, LINS1, TAMM41, ENSG00000219549, ENSG00000272980, SP140L, TOP6BL, CYTH3, ENSG00000267082, ENSG00000273189, NARS2, ENSG00000259375, IGHD3-9, PRICKLE3, CYCSP55, CXCL2, AC132872.1, MPI, ENSG00000234571, CLEC19A, AC007610.2, PLCD3,
AL589935.1, TMED2, IPO7, ELOA, TNFSF8, ARMC5, ARL16, ENSG00000283352, MTUS1-DT, PPP1R2, NUP58, KCND3, ROCK1P1, ZNF574, LINC02015, SNORD114-27, RMC1, FGF8, SPIRE2, CFAP263, AC010463.2, SEL1L2, RND2, WDTC1, LINC02343,
ALDH1A3-AS1, AC018878.1, EDRF1, BAMBI, AC109495.1, ATP6V1G2-DDX39B, AC243829.1, ENSG00000260537, STX1B, TSPOAP1-AS1, IFNGR1, RPS18P5, PITPNB, RNA5SP217, AC116351.2, AC125494.1, RNMT, ENSG00000254755, PEX11G, SPATA4, GPRIN2, NBEA, AC009970.1, TIFAB, HVCN1,
IL6, PIP5K1B, GPR137B, CTDSPL, ENSG00000232046, LOC124905134, AC008764.7, SOWAHD, TRAF4, MTBP, KCTD6, SLA, SNX17, H2BC13, MAP2K5-DT, C1QL1, MRPS10, ZNF263, ENSG00000204709, ENSG00000244560, TAGLN2P2, SERINC2, MMAB, FOXA2, ENSG00000266473,
DIRC3, ENSG00000271576, ENSG00000213761, SNHG4, DPY19L2P3, RNU1-36P, FHIT, IFNL1, PCLAF, ENSG00000233626, ENSG00000227835, KRT79, UBE2V1P4, SERPINB2, ENSG00000255533, ARHGEF38-IT1, AP005273.1, AC011473.2, CHRD, NRAV, BCAS2, BPNT2P1, ALAS1, ENSG00000237054, ENSG00000253665,
USP48, SYNGR1, KIAA1217, TRIM52, STXBP5, FFAR2, SMAD3, LINC01399, CLINT1, OR9Q2, ENSG00000240429, HSF2BP, EIF3D, NSD2, ALOX15, ENSG00000279491, ENSG00000267228, CRKL, MGAT5B, PLSCR1, C20orf96, CD47, GJC3, PHACTR2, LRBA,
ACTA2, ATP5PF, CARD16, KLHL27, ATP7A, IGHD1-20, ERICH6-AS1, ENSG00000281938, DNASE1, LOC101926964, KLRG1, HYOU1, OSBP, ENSG00000280217, CYBC1, STK25, SUB1, DPP10, ZNF76, ENSG00000217241, GNAI2, MRPS5, ANXA13, CRADD, NKX6-3,
ENSG00000250910, STIL, MIR1244-3, ENSG00000260498, CLEC4OP, PLSCR3, MIR129-2, MYCBP2-AS1, CAMKK2, LOC100419293, ENSG00000256632, RAMACL, AC074327.1, LINC01087, C2orf92, CTCF, LRRC75A, IL18R1, CLPTM1, TMEM43, TMEM9, FAM117A, AC009228.1, CHST11, PRMT2,
DUSP10, LOC105372480, GLT8D1, OR10G9, DOCK11, PAX8-AS1, NRN1, UBE2V2, RN7SL692P, ENSG00000217825, AC026471.5, ARHGAP15, ENSG00000279319, TRAV8-3, CDK2AP2, ELOF1, IL9R, ENSG00000254779, CFAP20, TDG, MIR3199-2, UBQLN1-AS1, LY6G5C, CHIAP1, ADH1C,
PCSK1, ENSG00000224334, WDR82, CDK5R1, TADA3, MICAL1, RPL7AP78, KLK10, DHCR24, ENSG00000258230, IMPA1, ENSG00000261130, SCAMP4, ZNF546, CSRP1-AS1, ENSG00000272916, CENPC, KRT8P25, RPL11P4, MIR1260B, SLC4A1AP, RPS7, MAP2K4, RNLS, COMT,
SNX29, AL590133.1, COX6CP18, IFT172, CPM, ADAMTSL5, ENSG00000258752, HAUS8, RSRC1, NUDT16-DT, RAB21, UBXN2B, RNF8, CARD10, UBE2J2, RNF32-AS1, ZNF540, ENSG00000280365, DNAJC25-GNG10, Z99758.1, ENSG00000224128, TFCP2, AC136475.7, COX6A1, CXCR4,
ANAPC16, LINC03098, PCDH8, AC100814.1, SNRNP35, OR8B5P, AC025822.2, RPPH1, RNU1-34P, GRM4, LINC01547, DKFZP434A062, AMZ1, LAMTOR3, AL358472.4, LEMD1-DT, LINC02410, PPP2CA, KCNJ18, SP6, SPTBN4, PHOSPHO2, ENSG00000233235, GAPDHP34, SCTR-AS1,
GALNT12, ZBTB47, SYNRG, ERMAP, RPL23AP79, SMAP1, MDN1, FRS3, AC008083.3, ENSG00000261348, RNU4-15P, CRACR2A, AC108676.1, MIR6821, ABHD14B, TRPC6P10, NGFR, ENSG00000269590, TNNT1, STX8, PSMD10P3, ITGB3BP, ZNF70, IQCH-AS1, TARS1,
RNU6-444P, LARP4B-DT, SPOPL, ATP6V1C1, LOC100421787, AC009133.2, MALL, MYLIP, AL136982.7, RRP12, RRAGB, SPTY2D1, SHLD2, POLQ, MIR4733, ENSG00000196096, MAB21L3, ENSG00000270655, PCED1A, CCSER2, DENND4A, GCC1, AC127002.2, AGO2, PPP1R11,
HSP90B1, PITX2, ZSCAN16, FTX, CHAC2, ENSG00000259459, ATF2, ENSG00000279696, AL157762.1, HES1, RELT, ADGRB3, ENSG00000231747, C15orf61, KLHL21, KIAA1755, GLI3, PRMT6, BRD3OS, DUSP28, CHIC1, SAT2, NPEPPS, KRTAP5-5, AC004542.2,
FBXO48, NEUROD1, HMGB3P10, AC092435.1, TTLL5, ALG11, TRBV7-9, CTXN1, ENSG00000267335, RN7SL38P, AC023051.1, TVP23C, NAT10, ENSG00000260803, ATP11C, RPL31P24, ENSG00000273249, AL117335.1, RPS26P57, CDCA5, LETR1, ENSG00000218300, AC007991.2, HOXB4, FBXL20,
ZSCAN12, NTN4, IQSEC1, ISCA1, SFI1, PDLIM2, FAM174B, CYCSP52, AC104985.1, FMC1-LUC7L2, AL049870.3, SLC22A4, NFATC3, PLA2G3, AC012574.1, PDE4C, FHL2, LOC124900332, TNNC2, PHACTR3, ST3GAL3, SYTL1, MACIR, USH1C, LGALS12,
RPL13A, NAA80, GEMIN4, AC108868.2, AC087588.2, RNU6-344P, RXRB, HMBOX1, KDM4C, PHKA2, SCP2, ENSG00000226472, NAA25, AC016556.1, UBE2V1, ST8SIA1, RPS2P8, FUBP3, MED28, NDUFA13, OR51A8P, GPAM, AL590490.1, ENSG00000272660, STUM,
ENSG00000215440, NKX2-6, AC011516.1, ANAPC13, AL162258.2, RGL2, AP003900.1, ACTR5, CDC7, NCKAP1, CHMP2B, ATXN2, ZNF71, MRPL16, SUMO4, SDR42E1, PARVA, ENSG00000176659, COX16, ENSG00000279396, MTFR1L, LOC105379327, MIR887, SLC33A1, APBB2,
ENSG00000260874, ARPC4-TTLL3, UBE2Q2, CACNA1F, GSN-AS1, SCYL2, CD300E, PLCD1, AC008395.1, GPAT3, CR786580.1, RPL7P47, ENSG00000272104, KPNA4, NASP, AC010463.3, AC068580.1, RNU6ATAC3P, MARCHF4, PANK1, PODN, MIR7845, RNU6-1306P, ST13P15, MPRIP,
ENSG00000259641, IVNS1ABP, PGP, RNU6-560P, LINC02541, CBLN2, TRAV8-2, SYNJ2, IL17RB, ENSG00000231454, GPR20, OTUD5, RNU4-41P, NOP14, GPC1, THAP1, ZNF624, ENSG00000253875, STRBP, AC011495.3, H2BC6, ENSG00000268669, CXorf58, ASH2L, RNU6-559P,
AUTS2, COL6A1, ZDHHC9, PUDP, HCG9, DESI1, C1orf50, CEACAM16-AS1, WIF1, RPL13P, PIK3CD-AS2, SNX4, PPP1R1A, VWA1, H4C8, NXPE1, PPM1E, ENSG00000264164, AC091096.1, ENSG00000259164, MTRR, DQX1, MSLNL, CFAP418-AS1, ENSG00000236456,
ZNF549, PI4K2A, CATSPERB, STAG1, USP47, SLC35E2B, RPL23P3, ATOSB, ENSG00000279187, PDCD10, IQGAP2-AS1, ENSG00000250313, USP49, PRKCZ-DT, SEC24B-AS1, CCDC122, ENSG00000236107, FAM131A, ENSG00000181355, TSFM, PPP1R13B, PLBD2, ATF7IP, POLD2, HYPK,
RPL34-DT, SPMIP3, COBLL1, LOC105375050, DPEP2, SPCS1, AC073342.2, MB, AC104123.1, AC011586.1, CIDECP1, LINC00869, TUFM, ROMO1, RPS20P28, KIAA1191, ARTN, CTPS2, ZNF33A, PBK, CPLX2, DNAJC9, NAMPT-AS1, LRRFIP2, ECE1,
AL512380.2, GJB5, MEIS1, SLC45A3, SERPINB6, FOSB, OR2T6, AC005486.1, ENSG00000265690, ENSG00000268750, GABBR2, ENSG00000246250, KIAA0319L, IL3RA, ATL1, ENSG00000243022, FERMT3, NUTF2, C8orf82, NMTRS-TGA3-1, AC010551.3, FIGN, LINC01978, ZNF331, RPL21P98,
ENSG00000260173, ENSG00000263934, UBIAD1, ENSG00000251015, RPL10AP3, C1QBP, TMCC2, PRKAR2A, CHMP3-AS1, ZMYND15, SNHG28, ENSG00000227953, MRPL57P3, ENSG00000254014, RRN3, TRPV1, TUBB, NCKAP1L, PIGF, HTR3D, LRP11-AS1, HMGA2, MTHFD1L, MIR1915, AC100782.1,
DUTP7, GPKOW, DLG5, PROX1, GOLGA4-AS1, CAGE1, CSRNP2, WASHC3, SLC9A1, AC103808.2, ERG28, DDA1, ENSG00000269054, ATP5MF, GPR84, ENSG00000267598, KCNN4, LOC101927661, ZEB2, ALKBH2, SHOX2, MRTFA, RN7SL454P, LTK, ENSG00000261691,
WWP2, AC015726.1, AC104564.5, ELOCP23, MRPL40, TSEN2, RPL23AP22, LOC124906348, ZNF667, FAM222A-AS1, RPL39L, ZNHIT6, TMEM107, CLEC9A, PAM, ENSG00000225642, CADPS2, MIR3188, ANGEL2, CCNA2, ZFX, RUSC2, TPT1, MTMR10, ENSG00000271114,
AC106892.1, AP003419.2, SOX9, FBXW9, RTL5, MIRLET7I, RBFA, DNAJC4, ENSG00000249085, LOC100421259, SRSF10, TMED3, ZNF253, LHFPL5, USP43, ENSG00000276116, PRLR, WWC3, HDAC10, PHF23, HLA-DMB, LINC01124, ENSG00000251279, CRB2, RPL10AP4,
IFFO2, STARD4-AS1, MSL3P1, RPS15, STEAP4, KCNG4, ENSG00000267712, RNU6-951P, CSRP1, ENSG00000230515, ENSG00000228512, ZNF583, CEP57L1, HESX1, AP4E1, LINC02763, LOC128071543, XDH, CCDC177, MIR365A, ENSG00000272894, NOTCH2P1, KIF26A, ENSG00000237901, LINC02898,
ENSG00000279747, AIPL1, TMEM39B, NOB1, NEDD8-MDP1, PSMA7, PDCD11, ADIPOR1, FCRL6, PLCXD2, INCA1, TMEM40, SLC35A5, ENSG00000225938, TTI1, MIR548AJ1, MTND6P33, FKBP1A, TRIM33, RPL21P67, ENSG00000236172, CD59, ENSG00000247199, ENSG00000231533, ENSG00000259477,
ZMAT2, ARIH2, ATP6V0E2, MIR4684, ENSG00000197582, PRMT7, VAPA, INF2, CA5BP1, AC012358.3, AL356130.1, SNX20, EOLA1, ZNF35, F11R, RRAGAP1, ENSG00000275784, ENSG00000226864, AL355102.3, SAMM50, IRF2BP1, TRIM44, BTN2A3P, SEPTIN7P8, NMUR1,
WDR36, RN7SKP6, MED25, ENSG00000279348, B3GNT2, SDE2, ENSG00000277524, ENSG00000235609, COQ9, RBM23, VWA5B1, WDR89, IP6K3, RAPGEF1, ENSG00000229989, ENSG00000261437, ACAA2, GCSH, RTN4R, TPM2, LOC124903420, AP5S1, TGFA, ZFP36, RN7SL778P,
AC023790.2, ENSG00000248222, AC012291.2, ENSG00000272969, ENSG00000226818, MS4A7, LOC124906712, ENSG00000226390, SEMA3A, AC003991.1, DCTN6, ZNF616, OLMALINC, ARHGAP12, C1orf52, ZKSCAN2, GLYATL1-AS1, AF230666.2, ARAP2, ALDH3A2, ADAM17, KLHL22, ACADL, RRN3P1, UACA,
MIR1538, MARK4, KRT4, LETM2, LINC01070, ENSG00000279415, ENSG00000253202, SUPT7L, CLDN4, KHDC4, SHISA5, HDGFL3, TPO, SFRP4, AC034236.3, GAR1-DT, LINC01600, ENSG00000254732, RBM14, ABHD4, CST7, SUPT6H, AQP4-AS1, RAB3IL1, CMTM4,
ITPA, ACSL3, RAPGEFL1, RASGEF1A, GNG12, ACAD8, FAM8A1, ENSG00000220804, TRA2B, PDSS2, PDE3B, KRABD3, AC025283.2, ENSG00000272172, SLC47A1P1, PTPA, RPS15P8, ASL, TRAPPC2B, SPATA2L, LYRM7, AHNAK2, GCH1, ENSG00000242119, MRPL35,
LOC100505942, ENSG00000227413, AREG, SRP72P2, PFN1, RABGGTA, ENSG00000255448, AC008753.2, AC005304.1, SDC2, GUCY1A1, IL2RB, AC016999.1, RAB11B, LIMS1, CRIP1, CMC4, ABI1, RN7SL653P, ENSG00000258130, HPN, ZNF213-AS1, ENSG00000205794, ENSG00000256898, ENSG00000280194,
OR11M1P, ENSG00000244604, LACTB, ACTG1P25, C2orf76, ENSG00000272524, RAPSN, ZNF318, DNAI4, GPIHBP1, ENSG00000279742, AP001437.1, ENSG00000242073, PDK1, ATP8B1, RAI14, ZKSCAN5, RNU6-1330P, LOC100421400, AC051619.8, ENSG00000257379, TPX2, FTSJ1, MKRN2, TSPAN13,
POMT2, ZNF106, MAP3K8, PLEKHJ1, ENSG00000283138, UNC5CL, H3C12, ENSG00000253535, AC026780.1, ARFGEF2, TIMM44, ZFP42, SLC25A21, CLHC1, VLDLR, ENSG00000277602, GRK2, ENSG00000228801, TCF3, DLAT, ZNF295-AS1, ENSG00000276805, SPATA13-AS1, PTPN4, GAL3ST4,
DPM1, JAG1, MIR3912, HEG1, FBXL6, UBXN7-AS1, ENSG00000249209, CCND1, HLA-DPB1, POLR3G, ENSG00000236017, DNAH17, TEDC2, TSLP, C3orf52, MIR4638, C17orf75, AC104002.3, MIR4289, AIF1L, ENSG00000243494, PGLYRP4, TTC19, ZP3RP, NDUFS5,
ZNF852, PDE4D-AS1, FOSL1, TMEM86A, GATD1-DT, ENSG00000212127, ENSG00000267265, RNU6-609P, OR2T7, ENSG00000257477, ENSG00000267140, CALB1, ZNF658, H3P43, ENSG00000225345, PIK3R2, RPS27L, CYP26A1, ARHGAP1, ENSG00000256825, PLXNA4-AS2, SH3TC2, TMEM222, ENSG00000257570, UBE2Z,
MIR488, MBIP, ENSG00000259498, ASB9, AF131215.4, PHF19, COX6A1P6, AC012150.1, GLRX, MRPL20-AS1, KHDRBS3, ENSG00000271214, LOC100419572, ENSG00000255992, ENSG00000224830, TRIM28, SLC38A12, MDFI, JMJD1C, GHRLOS, ODAM, TUBB4BP4, LY6E, LOC105372969, PSIP1,
ENSG00000282097, TMEM232, CLIC1, ENSG00000233099, FAM76B, IGSF3, ENSG00000260101, ENSG00000159216, ZDHHC8BP, SHPRH, EML2-AS1, SSUH2, TMEM217, PAFAH2, SAV1, ARL2BP, MIR421, KBTBD13, NMRAL2P, CTBP1-DT, RPL21P31, HSBP1, C19orf73, SDHAP2, PEX6,
BLM, PLA2G4C, ENSG00000239872, CDK14, ENSG00000280270, LRP2BP, BRAT1, LOC124901449, ENSG00000277081, NELFCD, MINPP1, ENSG00000271949, C4orf36, ENSG00000251308, MANF, PFKFB3-AS1, LINC00460, RRAS2, ENSG00000237955, TOMM5, RGL3, RNF167, SPHAR, RNU7-90P, EFCAB6,
CPED1, ENSG00000279029, SMARCA5, ENSG00000223741, GNPAT, MAPRE2, ACSL1, CAV1, ITGA10, AKAP9, RNU7-190P, AC009163.1, AC019118.2, ENSG00000283602, GMCL1, PIGBOS1, ENSG00000258256, ENSG00000282327, ENSG00000255182, MIR7-3, TSNAX, AC092143.2, LINC00501, ZSWIM1, BTBD1,
ENSG00000261611, HMOX2, AC055811.3, AC010531.5, LEF1-AS1, ZC3H7B, RN7SL63P, GAL3ST1, ART4, TBC1D15, AL133372.2, KCNT1, AC018553.1, DECR2, ENSG00000268364, DMP1-AS1, GNG5, PSMC1, CPN1, AL353052.2, HK1, ENSG00000214743, OR2H1, FCGR1BP, TMBIM1,
AC010271.2, SETD2, ENSG00000255104, ENSG00000269954, PITX1-AS1, PGLS, FAM50B, DUSP7, PLEKHB2, PCAT7, ENSG00000259632, SNORA63C, MAP3K21, ZNF473, AL355312.2, NDUFA3, LINC02925, ZNF566, ENSG00000232174, SMARCC2, AC009133.4, CCDC85A, ENSG00000226435, ZNF28, NKPD1,
MIR6815, LOC100129367, AURKBP1, SAFB2, KCNQ1, PCYOX1, PSMC4, FGFR1OP2, PYGL, PHLDA2, ENSG00000233352, SEM1, MTMR7, AC007923.1, ENSG00000275372, ENSG00000226055, ENSG00000283549, LINC00173, C11orf42, C8B, AL360268.2, ENSG00000258960, TNIP1, ENSG00000279450, LOC124909376,
HSD3B1, EFNB2, ECI2, MISFA, ATP5F1A, XRCC5, IQCH, CLEC12A, RBM17, SLC40A1, MIR3613, CYP4A43P, C18orf32, FCAR, GTPBP4, AP1G2, WARS1, SFRP5, ALOX5, ENSG00000279610, AC025287.2, AL161725.2, RNU6-1211P, VGLL4, CYB5D2,
AC079298.2, FKBP7, RNF138, ENSG00000255760, ALDH1A1, AP000897.1, AC099509.2, ENSG00000280388, BCYRN1, DBN1, ENSG00000272896, PRB1, RET, BRINP3, ENSG00000248764, LINC00276, STRN, BCR, TAF3, TEX19, ENSG00000229792, MCM2, ENSG00000260991, SNHG19, STRADB,
AP005131.6, S100A15A, FAM66B, OVGP1, MTHFD2L, GABRG3, ZNF749, ENSG00000149443, SLC18B1, PKN1, METAP1, HELB, RNU4-2, CHERP, B4GALNT3, ENSG00000228709, ENSG00000249572, RPL21P18, ENSG00000233347, SGK1, MT-TS1, ENSG00000277516, TMEM62, RPS20P29, ARHGAP8,
ANKRD49P2, USP46, ELMO3, TMEM38A, PRICKLE4, MEDAG, GABPA, LGALSL, CDK18, MED16, SIRPB3P, AP4M1, DCP1B, ENSG00000253808, PLRG1, CSK, ENSG00000263709, TOR2A, IFT70B, AC018767.2, POLA1, TMPRSS11F, HCG15, RSPRY1, FKBP3,
ENSG00000249433, RNF216P1, OVOL1-AS1, JAK2, MID2, ENSG00000280010, SLC25A33, AC005746.2, MLX, RPL4P3, C20orf203, SLC35A4, COL27A1, ENSG00000214823, AC026803.2, NAPA, PHYHD1, GDF5, ZNF740, RPS13, COL1A1, KLHL32, RAB5IF, MCM8, POU6F1,
NLGN3, ACVR2B-AS1, CNIH2, HELZ2, ASB6, ZC3H6, SALL4P5, ENSG00000227110, KLHL24, MIR4765, ALDH5A1, OTOP2, FAM167B, TCOF1, CAPZA1, ENSG00000260870, AC025442.1, CPNE1, ENSG00000244158, PARVG, AC005759.1, PLA2G7, E2F5, COQ6, RNU6-840P,
CD63-AS1, SLC35B1, SMPD3, BLTP2, RAB24, ZNF528-AS1, KIF23-AS1, TIPARP, EMG1-1, LMNB2, GIMAP1, EEF1E1, EIF2S3, ENSG00000279892, AL590867.1, RNU6-763P, ZFYVE28, MIR6880, LAMTOR5-AS1, TLE4, NPEPPSP1, PTGFR, IKZF2, ENSG00000235042, RNU4-84P,
SLK, ARRDC3-AS1, BRPF3, AMER1, EBF4, LOC100421158, FLCN, PRSS36, IGFBPL1, ENSG00000172974, COX18, AP001434.1, PPIP5K2, ACTN1, MTND2P5, MAGI1-IT1, SLC61A1, RNY4P20, OTUD6B, CALU, RGS6, GCSIR, PSME2, LINC02013, LDAF1,
ENSG00000237662, ZBTB11, ENSG00000226355, SNORA56, UPP2, CDT1, CTDSP1, ATF5, ENSG00000229226, SCRIB, ENSG00000226938, LOC105372165, WNT5A, SLC3A1, AL589765.5, CYP51A1, MIR3142HG, KANSL1-AS1, MMEL1, ENSG00000214145, ENSG00000141979, SLC43A1, DUSP16, FOXJ3, ARHGAP45,
BX323046.1, LRRC36, ENSG00000276718, TRUB1, AC092422.1, TXNDC12, H2AC7, RAC2, TMEM150C, CABP1, ENSG00000255236, CHRNA4, LY9, FOXP4, ELL2, ENSG00000256769, GSTO1, PRR29, AC135178.4, WDR5B, RN7SL473P, ENSG00000254064, AC016907.2, CORO1C, PDE2A-AS1,
SLC27A2, ENSG00000187472, SEMA3D, ENSG00000234279, AP001432.1, AC093702.1, NT5DC4, PIGO-AS1, TIGD1, DPYD, DHX40, STX5-DT, DSCR9, ENSG00000179460, CGAS, AL390760.1, C1orf56, MIR301B, ENSG00000279126, GNL3L, AC110285.5, ACAP1, DENND4B, ZBED3-AS1, SPIDR,
LAT2, MED21, AC005786.2, TMEM60, LOC124901505, PER2, ENSG00000274086, LOC100533628, USP34, ANKRD40, SEPTIN7P1, ENSG00000234871, XYLT1, TSC1, ENSG00000245750, AC023632.6, LOC101927020, ENSG00000203441, DNAH2, ATP6V0D1-DT, KRTAP12-2, MANEA-DT, KANSL1L, AC003965.2, ZNF449,
GMDS-DT, ENSG00000228667, MED19, RPS6KB2, TDO2, ENSG00000239523, AC087318.1, CSMD1, OBSCN, CASP5, LRMDA, GPR153, RARS2, CEACAM19, ENSG00000242816, RXYLT1, WTAPP1, RPL37P6, HECTD3, ENSG00000248652, RPF1, KDM5C, LARP1B, RNU6-19P, TRAF2,
TESK2, TMEM72-AS1, ENSG00000280298, OSM, AC084871.1, ENSG00000251326, NLRP3, SEC61G, RSL24D1, FMC1, TNIK, ENSG00000253920, RINL, ENSG00000250194, PEX14, VAV3-AS1, METTL17, RNU6-1326P, ZNF451, ENSG00000273432, ALG9, LOC100422526, CIT, DSN1, SPEN-AS1,
CREBL2, TMEM138, SLC9A8, CAV2, AC087855.2, ENSG00000269859, TOX2, EMC2, AC009086.2, IGHMBP2, LYPD6, USP28, TYW3, PSMA3, RPL24P7, ASAP2, ENSG00000156273, MPZL3, ENSG00000255505, PEX26, ZNF436, SMCHD1, KLF7, ENSG00000227509, TMEM30A-DT,
PANX1, TSPAN4, ENSG00000267261, C5orf47, GABRR1, RUSF1, ENSG00000268061, ANXA3, RPL21, RASSF6, MTDH, PDF, CAPRIN1, ENSG00000267446, FBXO41, NXF3, P2RY6, C10orf90, ZNF562, TDRD7, TTLL11-IT1, AC123912.1, DNAAF19, KCNA3, MYH14,
GGTA1, C2CD3, PGAM1P1, SUOX, CTSL, RNF44, LINC01271, NKILA, AC004691.1, ENSG00000279686, ENSG00000218748, AC004241.4, WDR11-DT, CALM2, ADGRE2, ENSG00000225960, NXN, KIF5B, EIF5A2, STK26, SGF29, EXOSC7, SKIDA1, CES5A, MIR1205,
LINC00698, AL139246.5, AC145124.1, NECAP1, RN7SL432P, HDAC4-AS1, GLMN, CABLES2, ENSG00000232406, S100A6, SDC1, GGACT, ENSG00000186743, ENSG00000278896, ZNF425, CD164, TBC1D8B, ADNP, ADCK5, QSOX1, NICOL1, SLC2A10, SPRING1, MAPK3, AS3MT,
PMVK, AL162591.2, TBILA, CCDC90B, AC127496.5, LOC107984574, YBX1, KCNJ6, KRT10-AS1, TMEM273, LITATS1, FZD4, ENSG00000255730, DHX15, IARS2, LINC00358, HS1BP3, IMPDH1, UTP25, AC105429.1, HCG18, LINC03133, MIR5684, MIR219A2HG, MGC16275,
XXYLT1, SNRPE, AP001099.1, ENSG00000279398, ENSG00000237276, AFMID, OPHN1, ENSG00000249189, ENSG00000244193, TXNDC15, ENSG00000232240, HCFC1R1, ENSG00000235379, ENSG00000254774, CYYR1, SPOCK3, RNASE1, ZNF586, CSNK1D, AL356488.2, MIR6075, WNT4, NAA60, TBC1D13, TARS2,
KCTD8, ARL6IP4, NBDY, SETD3, ZCWPW2, ENSG00000280161, FCHSD2, ALG10B, TRAFD1, NECTIN4, GOLGA6A, AC100791.1, ENSG00000280153, PRR5-ARHGAP8, SEPTIN7, ARID3B, LOC100421842, KLHDC10, MRPS18B, BTNL12P, ENSG00000271343, PLEKHO1, ENSG00000235579, BCAR3, ENSG00000280178,
HCN1, AC115618.1, BMS1P4-AGAP5, MYOF, TMEM38BP1, NCK1, THOC6, POLR3D, MON2, AP000692.2, DUSP26, SULF2, ZNF544, AP002478.2, LINC02984, SNAPC4, ENSG00000213443, ELOVL1, GALNT2, ENSG00000228261, DFFA, AC010907.2, AP001189.3, PDE4DIPP6, MUL1,
RPL7AP20, SECTM1, MIR545, AL590483.1, MND1, CSNK2B, AC115102.1, LAMP3, LOC105376805, ITGA6, ENSG00000248161, TICAM1, NARS1, LOLI1, TCFL5, PXDC1, BBS12, AC243830.3, ENSG00000279179, ENSG00000280147, MAP2K4P1, ARHGAP11B-DT, B3GNT9, NR3C2, PAIP1P1,
SYNE2, POLH, C14orf93, WSCD2, ADSL, KCNJ11, AF111167.1, GEM, AL035425.4, ENSG00000280836, KCNV1, TSC22D3, ALG1L9P, ENSG00000237274, ENSG00000231856, ENSG00000250039, MYORG, LOC107986837, EFCAB3, ZNF433, IMPDH1P10, PIGPP4, ENSG00000269237, C1S, AC009102.2,
ENSG00000230710, TMEM79, RPL17P30, AC105265.3, DACT3-AS1, SENP5, TMEM255B, PMM1, AC073657.1, SPA17, DOC2B, AUNIP, NSG2, MPZ, ENSG00000242602, SPATA13, RHEBL1, PNPLA3, ACY1, ENSG00000262708, CCDC61, BCL6, MCFD2-AS1, LINC01816, ENSG00000258620,
MRPL42P6, SEC11A, ARHGAP44, SEMA4A, ENSG00000226755, ARHGAP9, LOC107986237, CCNL1, ELANE, RALGPS2, AL133342.1, ERG, WDR93, CNNM2, HEXD, AL353801.3, NHLRC4, AL121892.1, CD79B, KANSL3, ENSG00000172014, SLC26A6, AC113418.1, ZNF487, ICA1,
PET100, TUBGCP2, GTF3C2-AS2, ENSG00000282852, CBY1, VPS26A, ENSG00000234937, AC117394.2, RNU6-55P, PPP6R3, TTC33, LARS1, ABCG2, AC107884.2, TTC1, ENSG00000271230, EIF4ENIF1, PPP2R3B, RPL9P18, AC107021.1, SLC29A4, PRPF40A, TAF6, RPL5P13, SLC2A2,
KCTD4, NCK1-DT, YES1, NAPEPLD, MINCR, ENSG00000258773, LRRC52-AS1, SUN3, AC090109.1, ENSG00000262633, ORAI3, EPHX1, RNA5SP490, EFTUD2, MICU3, ENSG00000249013, SEC1P, APOBEC3G, RCCD1, DLX3, RARB, MAP2K3, MST1L, RNVU1-23, ENSG00000254314,
RNU6-113P, ENG, HSPA4L, AC063965.1, FAM222B, ACYP1, RPS21, FOXP2, EFL1, ENSG00000255339, ENSG00000225730, ENSG00000251661, APOC2, RN7SL107P, FCF1, YPEL5, SMASR, YTHDF2, ZNF850, ENSG00000235432, AC104389.5, NEU1, ENSG00000244879, AGBL3, CYFIP2,
STC2, VPS36, TAT-AS1, ENSG00000266953, IRAK4, H2AC17, CD1C, MTCO2P25, NUFIP2, RPL37P14, GUCY1B1, ENSG00000279119, TUBA4B, RFC2, ATP6V1FP1, SLC2A14, AC009093.2, TRABD-AS1, PIKFYVE, ENSG00000260233, AC025423.4, TBC1D4, ANO6, TLCD3A, LOC105374645,
ODF2L, ENSG00000227949, JADE1, SPSB1, CDKN2A, PDE8A, LOC105372988, ENSG00000247373, ADAT3, GALK2, RASL10A, AP001160.2, HSD17B1-AS1, ZDHHC5, AC211433.2, CRISPLD1, TRAV6, TM4SF5, EWSAT1, ENSG00000235200, ENSG00000236677, CSTF2, SPRTN, EDDM13, C3orf62,
ZFAND5, ENSG00000257327, AP1G2-AS1, PREX1, CD63, INTS2, C10orf95-AS1, AF213884.3, AC008735.2, CEP43, PDS5B, KLHL28, SHTN1, SLC12A7, CRLF3, ZNF629, ENSG00000259709, VWA3B, ENSG00000261190, SLFNL1, TMEM183A, AL049777.1, BAX, OSTN-AS1, ENSG00000225413,
GIMAP8, MGST3, CDH13-AS2, PRO1804, RNU6-1231P, FFAR4, CHRNB1, SCAND3, DSEL-AS1, AP3D1, ENSG00000248682, HHIPL1, LINC01664, GCAWKR, ENSG00000216378, SRA1, DCAF8-DT, EFHD1, STOML1, GRIN2A, GNGT2, MCM7, PDSS1, ICAM2, CNPY3,
ENSG00000253319, LRIT1, AP000943.1, ENSG00000258863, AL365184.1, IFT25, NCSTN, UPF2, SNAI1, ENSG00000236355, LINC01914, IAPP, ENSG00000269776, LINC02289, ENSG00000233008, OR4D5, MIR4437, SUGT1P1, ENSG00000236519, RNU6-517P, IGLV3-25, PEX13, AC093591.2, UBE2N, SLIT3,
RUBCNL, AC019197.1, SLC22A15, ENSG00000213885, ARHGAP20, MIR6508, UBR4, DOCK5, LAPTM5, MAPK8IP3, PTPN5, EP400, ENSG00000245958, PFDN1, FAM178B, ATG2A, MEF2C-AS1, NEK9, FDPS, ANKDD1B, SDR16C5, CSNK1A1, STXBP5-AS1, TLNRD1, FBXW8,
WDR48, ENSG00000241690, C11orf91, ENSG00000238045, AL158211.2, HOXC10, GCATP1, KCNJ15, LTB4R2, NAA40, PMAIP1, ENSG00000229204, TMEM165, ENSG00000279657, GAS2L2, AC009686.1, RRP15, ENSG00000258072, MTA2, PAAF1, ENSG00000225813, FAM20C, AKR1C1, ENSG00000230138, MIR1295B,
MTIF2, ERLIN1, LINC02723, AC006458.1, ENSG00000207922, RNF181, ARMCX4, LOC124900377, CREB1, LINC01356, OR8K3, LOC101929698, LINC02753, RPS17P10, AC009126.1, ATOX1, JOSD1, TDRD9, AC008667.3, HTR2A-AS1, NYNRIN, ARHGAP18, UCHL5, WDR1, AL390726.3,
PTPRD, NUDT2, UBE2O, LOC122526780, IGSF8, C1orf162, ORC5, VPS54, DDOST, BAZ1A-AS1, XPOT, PHLPP2, TRAPPC6A, MIR373, LINC01537, AL118505.1, BAHD1, VPS11, SLC26A5-AS1, ZNF627, AP001625.2, ATOSA, MYPOP, ENSG00000199523, F2,
MIR4729, MNAT1, DLEC1, PPP1R18, ENSG00000279798, VRTN, PMFBP1, ENSG00000232608, RNU4ATAC11P, ENSG00000272400, ENSG00000250349, SLC14A2, DDX23, AC007495.1, BSN-DT, FBLN1, MAGEB18, SRPK2, ENSG00000249141, GTF2IRD1, FAM91A1, RPS12P31, ZBTB24-DT, LINC01285, RFC1,
PHGDH, PRR29-AS1, AC004160.2, FOXN2, ENSG00000263020, ENSG00000254427, AC093607.1, MYCT1, BMP1
